# nucleolar large rRNA transcription by RNA polymerase I

Organism: Xenopus tropicalis
Source: Gene Ontology annotations
Aspect: biological process
Evidence codes: IBA biological aspect of ancestor

The synthesis of the large ribosomal RNA (rRNA) transcript which encodes several rRNAs, e.g. in mammals 28S, 18S and 5.8S, from a nuclear DNA template transcribed by RNA polymerase I.

Genes annotated directly (3):
- polr1a (polymerase (RNA) I polypeptide A): involved in, IBA
- taf1b (TATA-box binding protein associated factor, RNA polymerase I, B): involved in, IBA
- tcof1 (Treacher Collins-Franceschetti syndrome 1): involved in, IBA

Identifier: GO:0042790
Synonyms: transcription of nuclear large rRNA transcript from RNA polymerase I promoter; transcription of nuclear rRNA large Pol I transcript; transcription of nucleolar large rRNA by RNA polymerase I
Parent terms: is a transcription by RNA polymerase I; is a rRNA transcription
